Organism: Homo sapiens
Source: Harmonizome dataset HMDB Metabolites of Enzymes
Set type: metabolite
Association: protein-metabolite associations by manual literature curation
Measurement: association by literature curation

Genes (34):
APOA1 APOA4 APOA5 APOB APOC3 APOE CD36 CEL CES1 CETP CPT1A CPT1B CPT2 DGAT1 DGAT2 LIPA LIPC LIPE LIPF LIPG LPL MGLL MOGAT1 MOGAT2 MOGAT3
MTTP P4HB PLB1 PNLIP PNLIPRP1 PNLIPRP2 PNPLA3 PNPLA4 SLC27A1

Gene set: TG(18:2(9Z,12Z)/20:4(5Z,8Z,11Z,14Z)/18:4(6Z,9Z,12Z,15Z))
Link: http://www.hmdb.ca/metabolites/HMDB52690
